Organism: Saccharomyces cerevisiae
Source: YeastEnrichr library InterPro Domains 2019
Set type: genes whose proteins contain a domain or belong to a family

Genes (12):
- AAD10 (putative aryl-alcohol dehydrogenase)
- AAD14 (putative aryl-alcohol dehydrogenase)
- AAD15 (putative aryl-alcohol dehydrogenase)
- AAD16
- AAD3 (putative aryl-alcohol dehydrogenase)
- AAD4 (putative aryl-alcohol dehydrogenase)
- AAD6 (pseudo)
- ARA1 (D-arabinose 1-dehydrogenase (NAD(P)(+)) ARA1)
- ARA2 (D-arabinose 1-dehydrogenase (NAD(P)(+)) ARA2)
- GCY1 (glycerol 2-dehydrogenase (NADP(+)) GCY1)
- GRE3 (trifunctional aldehyde reductase/xylose reductase/glucose 1-dehydrogenase (NADP(+)))
- YPR1 (trifunctional aldehyde reductase/carbonyl reductase (NADPH)/glucose 1-dehydrogenase (NADP(+)) YPR1)

Gene set: NADP-dependent oxidoreductase domain
